Disease: Adrenal Cortex Diseases
Species: Homo sapiens
Database: DisGeNET, all sources
UMLS: C0001614
Class: Disease or Syndrome

Score 0.3 or more (1):
POMC

Score below 0.1, mostly text-mined (12):
- ALDH1A1 (aldehyde dehydrogenase 1 family member A1)
- CTNNB1 (catenin beta 1)
- DRD1 (dopamine receptor D1)
- DRD2 (dopamine receptor D2)
- IL1B (interleukin 1 beta)
- POU5F1 (POU class 5 homeobox 1)
- TLR4 (toll like receptor 4)
- TNF (tumor necrosis factor)
- LGR5 (leucine rich repeat containing G protein-coupled receptor 5)
- PINK1 (PTEN induced kinase 1)
- POU5F1P3 (POU class 5 homeobox 1 pseudogene 3)
- POU5F1P4 (POU class 5 homeobox 1 pseudogene 4)
